iPS DF19.7
Homo sapiens, Enrichr library Tissue Protein Expression from ProteomicsDB

Set type: proteins with high abundance in a cell line or tissue by mass spectrometry
Resource: https://www.proteomicsdb.org/

Genes (301):
AANAT, ADAT3, AEN, AIRIM, AKIP1, ALKBH1, AMD1, AMMECR1, ANAPC13, ANKHD1, ANKLE1, ANKS3, ANKS6, APLF, APOBEC4, ARID5A, ARMC7, ART5, ASB4, ASNSD1, ASTL, ATG14, AVPI1, B4GALT6, BBS12,
BDKRB2, BHLHE22, BICC1, BTNL8, C11orf16, C14orf180, C16orf86, C1orf141, C1QL4, C4orf17, CACNB2, CALY, CCDC110, CCDC144A, CCL2, CCL7, CDIN1, CENPBD1P, CENPM, CHRNB3, CHST12, CIBAR1, CINP, CLMB, COL9A3,
COMMD9, CREB3L1, CST8, CYP4A22, DAOA, DCAF4, DCLRE1C, DCSTAMP, DEFB125, DHH, DISP3, DMRT3, DNAAF11, DNASE2B, DPH3, DUSP11, DVL1, E4F1, EDA2R, EEPD1, EME2, EPAS1, EPHX4, FAM151B, FAM204A,
FAM221A, FAM53A, FBXL16, FBXO15, FBXO46, FBXO5, FBXO9, FDXACB1, FERRY3, FGF17, FJX1, FMN2, FOXD3, FOXF1, FTHL17, FZD3, GALNT13, GDAP1L1, GGTLC1, GPATCH1, GPC2, GPR176, GPR18, GPRIN2, GTF2H2C,
GTF2IRD1, HELQ, HEMGN, HRCT1, IFNGR2, IL17A, IL17RD, IL26, IL27RA, ING2, IZUMO1R, JMJD4, KCNG4, KCNH2, KCNJ14, KCNK1, KDM8, KLF9, KLHDC8A, KLHL15, KRTAP13-4, KRTAP9-3, LAPTM4A, LGI4, LGR4,
LHX1, LINC00470, LINC01546, LINGO1, LRATD1, LRIG2, MAGEH1, MAMDC4, MARCHF6, MARVELD3, MICA, MIR9-1HG, MMADHC, MMP17, MN1, MND1, MSLNL, MSS51, MYB, N4BP2L2, NAIF1, NDUFV1-DT, NETO2, NGF, NHLRC1,
NODAL, NOX5, NOXA1, NR2E3, NRIP1, NRSN2, NTRK3, NUDT13, OR51E1, ORMDL1, OSR2, OTOG, OTP, OTX2, PARD6G, PCDH15, PCDHGA3, PDE1C, PDE4B, PIGB, PITX1, PKD1L1, PKD1L3, POLE2, POLR1HASP,
POLR3K, POTEF, PPP1R17, PPP1R36, PPP2R3C, PRDM9, PRPS1L1, PRR9, PRRG3, PRRX2, PTGDR, PTPRN, PUS3, PYDC1, RAB42, RASL10B, RBM18, RBM38, RFX6, RGS16, RGS5, RIMKLB, RIPOR3, RNF43, RPS6KA6,
RPUSD4, S100A7P3, S1PR3, SACK1A, SACK1F, SAYSD1, SCAND1, SCGB2A2, SH3RF2, SHISA4, SLC11A2, SLC1A2, SLC1A7, SLC24A5, SLC25A26, SLC25A52, SLC2A6, SLC32A1, SLC35E4, SLC47A2, SLC9D1, SMAD1, SNN, SNX10, SOAT2,
SPATS1, SPMIP7, ST8SIA3, STARD4, STIL, STRADA, STX1B, SWI5, SYDE1, SYT14, SYT3, TADA1, TDRD1, TEAD2, TFAP2B, THSD1, TIGIT, TIMM17A, TMEM102, TMEM132B, TMEM151A, TMEM175, TMEM218, TMEM225, TMEM59,
TMEM74B, TMPRSS11E, TNFRSF17, TNKS, TNNI3, TOX3, TPTE2, TRIB1, TRIM13, TRIM40, TRIM60, TRPC4AP, TSPYL2, TSTD2, TTL, UBXN8, UGCG, USP12, VDR, VPS72, WASHC2A, WDR38, WFDC12, ZBTB37, ZBTB9,
ZDHHC7, ZFAT, ZFYVE28, ZNF175, ZNF195, ZNF211, ZNF223, ZNF226, ZNF257, ZNF28, ZNF337, ZNF438, ZNF480, ZNF543, ZNF554, ZNF557, ZNF595, ZNF711, ZNF718, ZNF724, ZNF775, ZNF781, ZNF804A, ZNF850, ZNF90,
ZNF92
